Organism: Homo sapiens
Source: ChEA3 tissue library, ovary
Content: genes co-expressed with the factor in samples of this tissue

Co-expressed genes (300):
RP11-626K17.5, UBTFL2, DEFB105B, SLC9B1P3, OR10K1, FRMD7, RP11-96F8.1, RP11-72M10.2, SLC9B1P4, OR10K2, TPTE2, OR2M1P, ZNF72BP, OR6K3, MORC1, MROH9, ELAVL4, MCF2, SPMIP7, CASP1P2, SLC9B1P2, POTEB2, AC068279.3, ADH5P4, OR2M3,
RP11-403I13.4, OR2T3, ANKRD20A1, OR52N1, ANKRD20A17P, TAS2R16, NPSR1, GOLGA6L6, RP11-294C11.1, OR10J4, CH17-13I23.1, OR2T2, AC104389.32, OR4P4, OR4K5, CASP12, CC2D2B, OR2T5, UGT2B11, PRAMEF11, RP11-1378G18.1, OR4C7P, RP11-45D17.1, UGT2B24P, PPP1R3A,
RP11-755J8.1, SPATA31A1, BP-2189O9.2, OR4Q3, ANKFN1, MGAM2, UGT2B25P, UGT2B28, CA10, POTEB3, MYO1H, GSTA6P, CSN2, CT47A12, AC006548.19, MTCO3P23, POTEG, RP11-163O19.10, OR52A4P, ADGRG4, GRXCR1, PRAMEF25, PTPN20, NF1P1, PDE6C,
ASAH2, LRRC72, TRIM49D2, SMR3A, IGKV2D-26, DEFB109A, OR1N2, OR10J3, KIR3DL1, OR52B4, ADAM7, BX072566.1, OR2T4, NF1P2, DEFB106B, TRIM51G, OR4D10, TSBP1, PTPN20CP, RP11-358N4.6, RP11-368M16.3, KRABD5P1, SLC25A31, OR52D1, OR1L4,
ZNF658B, RGPD4, GSTA12P, RGPD1, OR9K2, SULT1C3, AMBN, RP4-614C10.4, TRIM53BP, TRIM77, ANKRD20A8P, AMYP1, GUCY2F, OR4D8P, C2orf78, TMIGD1, RP11-1396O13.14, OR12D1, TCP11X2, FBXO47, UBTFL5, AC093642.5, GOLGA8DP, RP11-294C11.8, RGPD8,
MUC7, SLFN14, OR4H12P, DDX4, RP11-144A16.3, AC079395.1, CUBNP1, RP11-667F9.1, TRIM77BP, TNNI3K, SLC26A5, OR14C36, DEFB107B, OR5K4, OR8K1, IGKV2-26, ANKRD20A4P, CTBP2P1, OR4F7P, RP11-294C11.11, REG1B, OR4K11P, OR13C2, OR10W1, PARGP1,
DEFB128, CDH12P2, UBTFL3, RFX6, RP11-368J21.3, SLC9C1, BMS1P15, TRAV14DV4, TRIM51, OR9I3P, HFM1, BPIFC, POTEB, UBTFL1, FAM90A24, OR4F3, RP11-527L4.9, TRIM48, OR6K4P, RP11-51L5.3, TCP11X3P, SPATA31A6, OR5BB1P, RP4-614C10.3, ANKRD30BP1,
SLC22A24, BMS1P13, DEFB108B, SLCO6A1, OR8D1, ZNG1F, OR10J1, SLC9C2, MBD3L3, TRIM64DP, OR6C4, CUBNP3, WDR64, ZP2, TRIM64B, CR848007.2, ASIC5, DEFB108A, TCP11X1, UBTFL6, RPL31P57, GYPB, AC073464.11, ENTHD1, CT55,
LRRC37A4P, OR10A4, AC125634.1, MUC17, ZNF733P, KIR3DP1, RGPD3, OR6K2, TARDBPP2, PPIAL4E, SPATA31D4, IL22, TRIM64FP, ANKRD20A3P, DEFB109B, OR6C75, NBPF25P, SPATA31A3, GPRC6A, RP11-481N16.1, POTEH, FRMPD2B, OR5AK2, CPO, ANKRD31,
OR4C5, NXPE4, OR10A5, PRAMEF27, OR4K1, INTS4P2, OR4B1, ANKRD30A, TRIM53AP, MGAT4D, SPATA31D5P, DEFB108D, TPTE2P3, SDR16C6P, PRAMEF6, RP13-157F18.2, NBPF6, PPIP5K1, TEX28, GABRR3, OR2T1, SLC6A5, OR9M1P, KRTAP21-1, HNRNPA3P4,
OR5B21, SSU72L3, OR5B2, TMPRSS11F, OR4A47, TRIM53CP, LRIT3, DGAT2L6, PRAMEF15, OR5D13, OR4A4P, NXPH1, RP11-526D8.7, ATP13A5, OR8U1, OR5D16, OR51G1, TRIM51BP, OR4F17, SEMG1, MUSK, CNTNAP3, PLSCR5, KRTAP20-3, CXorf51B,
CYLC1, RP11-313I2.10, OR4F21, OR1L1, ZNF705CP, TRIM64C, ERVV-1, TRIM49D1, NHLH2, CARD17P, SPANXN4, RP3-401D24.1, ZPBP, MROH2B, OR52I2, BMS1P2, CNTNAP5, OR10G6, OR4D11, OR4C46, RP11-294C11.9, ADAD1, NXF2B, CTC-471J1.10, CH17-264B6.4

Transcription factor: ZNF658 (zinc finger protein 658)
